# orofaciodigital syndrome XIX

Organism: Xenopus laevis
Source: Alliance of Genome Resources disease annotations
Evidence codes: IEA electronic annotation

An orofaciodigital syndrome that is characterized by tongue nodules; dental anomalies including congenital absence or abnormal shape of incisors; narrow, high-arched or cleft palate; retrognathia; and digital anomalies that has material basis in homozygous mutation in the SCNM1 gene on chromosome 1q21.

Associated genes (1):
- scnm1.L (sodium channel modifier 1 L homeolog): implicated via orthology, IEA based on SCNM1 (Hsa)

Identifier: DOID:0060960
Synonyms: OFD19; OFDS XIX; ORAL-FACIAL-DIGITAL SYNDROME, TYPE XIX; OROFACIODIGITAL SYNDROME 19
Parent terms: is a autosomal recessive disease; is a orofaciodigital syndrome
